# lamellar body membrane

Organism: Homo sapiens
Source: Harmonizome dataset COMPARTMENTS Text-mining Protein Localization Evidence Scores
Set type: cellular component
Association: protein-cellular component associations from automated text-mining of biomedical literature
Measurement: association by text-mining

The lipid bilayer surrounding a lamellar body. A lamellar body is a membrane-bounded organelle, specialized for the storage and secretion of various substances (surfactant phospholipids, glycoproteins and acid phosphates) which are arranged in the form of tightly packed, concentric, membrane sheets or lamellae. Has some similar properties to, but is distinct from, a lysosome. (Gene Ontology, GO_0097232)

Genes (11):
ABCA3, ABCA12, GJA4, ATP6V0A1, SFTPC, ANXA7, FGF7, ATP12A, ATP4A, DNTT, GJA1
